GO term: histone acetyltransferase activity
Species: Saccharomyces cerevisiae S288C
Database: Gene Ontology annotations
Description: Catalysis of the reaction: L-lysyl-[histone] + acetyl-CoA = N6-acetyl-L-lysyl-[histone] + CoA + H+.
Identifier: GO:0004402
Synonyms: histone acetylase activity; histone lysine acetyltransferase activity
Parent terms: is a protein-lysine-acetyltransferase activity; is a histone modifying activity
Child terms with annotated genes: histone H3 acetyltransferase activity (2); histone H4 acetyltransferase activity (4); histone H2A acetyltransferase activity (1)
Aspect: molecular function
Evidence codes: EXP inferred from experiment; IBA biological aspect of ancestor; IC inferred by curator; IDA direct assay; IEA electronic annotation; IMP mutant phenotype

Genes annotated directly (18):
- AHC1 (Ahc1p): contributes to, IDA PMID:10490601
- EAF6 (Eaf6p): contributes to, IC PMID:17157260
- EPL1 (Epl1p): contributes to, IDA PMID:10911987; IDA PMID:17274630
- ESA1 (NuA4 histone acetyltransferase complex catalytic subunit ESA1): enables, IMP PMID:10487762; EXP PMID:12368900; EXP PMID:17223684; IDA PMID:17274630; 4 more
- GCN5 (histone acetyltransferase GCN5): enables, IDA PMID:10026213; IDA PMID:8601308; IEA
- HAT1 (histone acetyltransferase catalytic subunit HAT1): enables, IDA PMID:7559580; IMP PMID:7559580; IDA PMID:8858151; IMP PMID:8858151; 2 more
- HAT2 (Hat2p): contributes to, IDA PMID:8858151; IMP (has input HAT1) PMID:8858151; IMP PMID:9575221
- NGG1 (histone acetyltransferase NGG1): contributes to, IDA PMID:11773077
- RTT109 (H3 histone acetyltransferase RTT109): enables, EXP PMID:17272722; EXP PMID:17369253; EXP PMID:17690098; EXP PMID:18568037; 6 more
- SAS2 (histone acetyltransferase): enables, IDA PMID:12626510; IEA
- SAS3 (histone acetyltransferase): enables, IDA PMID:10817755; IMP PMID:10817755; IEA; IBA
- SAS4 (Sas4p): enables, IDA PMID:12626510; IBA
- SAS5 (Sas5p): enables, IDA PMID:12626510
- SGF73 (deubiquitination module subunit SGF73): contributes to, IMP PMID:15932941
- TAF1 (histone acetyltransferase): enables, IDA PMID:8980232; IEA
- TRA1 (histone acetyltransferase TRA1): contributes to, IDA PMID:10911987
- YNG1 (Yng1p): contributes to, IMP PMID:12077334
- YNG2 (histone acetyltransferase YNG2): contributes to, IDA PMID:17274630

Shown not to apply (1):
- ELP3 (Elongator subunit ELP3): enables, IDA PMID:17018299

Complexes and other annotated entities (8):
- SLIK (SAGA-like) complex: enables, IDA PMID:15647753
- SAGA complex: enables, IDA PMID:15506919
- Piccolo NuA4 histone acetyltransferase complex: enables, IDA PMID:21984211
- Histone acetyltransferase B: enables, IDA PMID:18373695
- NuA4 histone acetyltransferase complex: enables, IDA PMID:24843044
- SAS acetyltransferase complex: enables, IDA PMID:12626510
- ADA complex: enables, IDA PMID:21734642
- NuA3 histone acetyltransferase complex: enables, IDA PMID:17157260

Further genes annotated to more specific terms (1):
- NAT4 (N-terminal L-serine N(alpha)-acetyltransferase NatD)
